Organism: Homo sapiens
Source: ChEA3 tissue library, liver
Content: genes co-expressed with the factor in samples of this tissue

Co-expressed genes (300):
RP11-351I21.7, TENT5D, CTD-2343P13.1, RP11-716A19.3, IMPDH1P11, RP11-747H12.1, RP5-862P8.2, RP11-66C24.1, RPL31P15, RP11-449L13.2, DEFB1, RFKP2, C2CD4C, SCTR, CH17-64J14.6, TMEM72, RP11-20I20.1, CTD-2384B9.1, RP11-317B7.2, FGF12, RP11-481N16.1, AC108039.3, DMKN, IGKV2D-23, OR2A12,
SF3A3P2, HNRNPDLP2, ZDHHC1, RP11-7F18.1, MTND4LP11, RP11-670N15.2, RP11-689E3.2, CICP8, TTC3P1, ABCA17P, ELOA2, AQP1, UBE2V2P2, OR10Q1, RP11-747H12.4, RP11-403D15.1, RP11-293B7.1, SMARCE1P5, RP11-589F5.4, CFTR, OR1B1, ANKRD29, DCDC2, SCD5, RRM2P2,
CIMIP2C, RP11-178C3.7, RP13-266I11.1, BICC1, MED15P4, SEL1L3, RP11-129O7.2, TBC1D3P1, CLDN10, RP11-252I14.2, UBE2V1P1, RP11-813P10.1, SRRM3, RNF212, MMP11, ZNF618, MT-ND4, MAML1, MOB3B, NME5, OR5BA1P, ZNF625-ZNF20, LARP4B, RAB3IP, DMRTC1B,
RP1-127B20.4, AGKP1, HSPE1P6, RP3-509I19.1, GTF2H2B, CS, NDUFB8P1, SYNGR3, SPIN2A, GRP, RP11-98J23.2, SLC12A2, CBLN2, EDAR, DNM1, PLPP2, PPP2R2C, TMEM132A, ARF3, AC007390.4, EQTN, RNPC3, POGLUT2P1, RNF19A, ALKAL2,
NR2C2AP, HDAC7, PLP2, PIERCE2, MTND1P23, ATP5F1C, ABLIM1, SYT13, HSPD1P5, RNF4, RP11-972L6.2, MYRFL, IGKV2D-10, FAM241B, KIAA0319, PMEPA1, DDI1, RBPMS, RPL12P9, ARHGAP39, AMH, CNNM4, OR12D1, RUSC2, CTNND1,
PIERCE1, MED22, YWHAB, RP11-331F4.1, MAP4, ERMP1, SLC34A2, CDK16, CHIC1, SLC3A2, ENTREP2, AP3M2, SIM2, PACS1, EMD, OR4G11P, CIZ1, CTD-2528L19.3, RPL23AP28, HAGHL, NONO, CAMSAP1, BAZ2A, DYNLT2B, TSSK5P,
PLXDC1, SNAP25, RPL8, TACC1, BNIP3P26, AC243734.1, DDX23, PACSIN2, PIWIL4, RGS4, DTNA, SF3A1, AGBL3, SULF1, CCDC40, ELOA3DP, GTF2IP4, MCIDAS, CCDC93, HNRNPAB, CACNB3, NDOR1, FAM90A15, TULP3, SLC6A17,
GRAMD1B, PTBP1, CFAP221, WIPF3, PHB1P9, C8orf33, PAQR5, CASC3, CENPVL1, RP11-141O19.1, PRRC2A, ATP5F1AP1, FAM171A1, MRTFA, DMBX1, SPTAN1, MYO1C, LARP1, FAM50A, RP11-3M1.3, SMKR1, NLGN3, H3P38, UBA1, TRAF2,
HMGXB3, SPSB2, SMARCD1, HARS2, VSIG10, LPAR2, VEZT, CA11, FXYD2, KIF12, STIP1, CRYBA2, HOMER3, RAI1, KRT81, LAS1L, NPLOC4, FAIM, IRAK1, AK3P5, UBQLN2, SAMD4B, NELFB, LHX5, CD276,
RIMKLB, TMC4, HCFC1, ANKRD52, DYNC2I2, GCN1, DRC4, ARHGEF18, ATF7, FNBP1L, RAB35, MMP24, APEX2, GNB2, DSTNP5, TPD52L2, PDGFRB, BNIP3P24, SH3YL1, DVL3, AE000658.25, UBE2Z, GABBR1, PLXNA3, DAB2IP,
ZNF142, AP5Z1, KIAA0930, HROB, FGF1, MRFAP1, CASTOR3P, PTPDC1, ANXA4, DBNDD1, DMRTA2, PIP4K2C, FOXM1, SLC38A1, MICALL1, COXFA4, PSMD3, DPY19L2P5, SSNA1, URM1, SUPT5H, PAIP1, TLCD5, ZSWIM4, ABL1,
TXNRD1, SNX12, POLR2A, DRC2, NCOR2, VN1R12P, ITIH5, PCDHGC5, CDKN2A, SNAPC4, EXD3, CDK5R2, ITGB8, CAPNS1, WWC1, USP5, DDR1, TLX3, GPR107, LY6K, RBPMS2, TBC1D19, PKN3, KIFC3, PDGFD

Transcription factor: TAL2 (TAL bHLH transcription factor 2)
